Organism: Homo sapiens
Source: Gene Ontology annotations
Aspect: molecular function
Evidence codes: EXP inferred from experiment; IBA biological aspect of ancestor; IDA direct assay; IEA electronic annotation; ISS sequence or structural similarity; TAS traceable author statement

Genes annotated directly (7):
- AOC1 (amine oxidase copper containing 1): enables, IDA PMID:8144586; IEA; IBA
- AOC2 (amine oxidase copper containing 2): enables, IDA PMID:19588076; TAS; IEA; IBA
- AOC3 (amine oxidase copper containing 3): enables, IDA PMID:19588076; IDA PMID:23474851; IDA PMID:9653080; IEA
- IL4I1 (interleukin 4 induced 1): enables, IEA
- MAOA (monoamine oxidase A): enables, EXP PMID:18391214; IDA PMID:20493079; IDA (part of serotonin catabolic process; has input serotonin(1+); has output (5-hydroxyindol-3-yl)acetaldehyde) PMID:20493079; EXP PMID:24169519; 3 more
- MAOB (monoamine oxidase B): enables, EXP PMID:11049757; EXP PMID:11134050; IDA PMID:20493079; EXP PMID:8316221; 4 more
- VCAM1 (vascular cell adhesion molecule 1): enables, IDA PMID:23474851

Shown not to apply (1):
- AOC3 : enables, IDA PMID:23349812

Further genes annotated to more specific terms (2):
- DAO (D-amino acid oxidase)
- DDO (D-aspartate oxidase)

GO term: primary methylamine oxidase activity
Catalysis of the reaction: a primary methyl amine + H2O + O2 = an aldehyde + H2O2 + NH4+.
Identifier: GO:0008131
Synonyms: primary-amine:oxygen oxidoreductase (deaminating) activity
Parent terms: is a monoamine oxidase activity
Child terms with annotated genes: L-amino-acid oxidase activity (1); D-amino-acid oxidase activity (2)
